# LINC00670

Organism: Homo sapiens
Source: Enrichr library lncHUB lncRNA Co-Expression
Set type: genes whose expression correlates most with the named gene across public RNA-seq samples
Resource: https://amp.pharm.mssm.edu/lnchub/

Genes (100):
- ACTA2 (actin alpha 2, smooth muscle)
- ACTG2 (actin gamma 2, smooth muscle)
- ACTN1 (actinin alpha 1)
- ADCY5 (adenylate cyclase 5)
- ALDH1B1 (aldehyde dehydrogenase 1 family member B1)
- ALKBH5 (alkB homolog 5, RNA demethylase)
- AOC3 (amine oxidase copper containing 3)
- ASB2 (ankyrin repeat and SOCS box containing 2)
- BAG2 (BAG cochaperone 2)
- C8orf88 (chromosome 8 open reading frame 88)
- CACNA1C (calcium voltage-gated channel subunit alpha1 C)
- CALD1 (caldesmon 1)
- CASQ2 (calsequestrin 2)
- CCDC81 (coiled-coil domain containing 81)
- CFL2 (cofilin 2)
- CNN1 (calponin 1)
- CNTROB (centrobin, centriole duplication and spindle assembly protein)
- COL4A2 (collagen type IV alpha 2 chain)
- CSRP1 (cysteine and glycine rich protein 1)
- CTC1 (CST telomere replication complex component 1)
- DACT3 (dishevelled binding antagonist of beta catenin 3)
- ELAC2 (elaC ribonuclease Z 2)
- EOGT (EGF domain specific O-linked N-acetylglucosamine transferase)
- FBXL22 (F-box and leucine rich repeat protein 22)
- FERMT2 (FERM domain containing kindlin 2)
- FILIP1 (filamin A interacting protein 1)
- FILIP1L (filamin A interacting protein 1 like)
- FLCN (folliculin)
- FLNA (filamin A)
- GID4 (GID complex subunit 4 homolog)
- GIPC3 (GIPC PDZ domain containing family member 3)
- GJC1 (gap junction protein gamma 1)
- GPR21 (G protein-coupled receptor 21)
- HMCN2 (hemicentin 2)
- HTR1B (5-hydroxytryptamine receptor 1B)
- ILK (integrin linked kinase)
- IRAG1 (inositol 1,4,5-triphosphate receptor associated 1)
- ITGA7 (integrin subunit alpha 7)
- ITGA8 (integrin subunit alpha 8)
- ITGB1BP2 (integrin subunit beta 1 binding protein 2)
- JPH2 (junctophilin 2)
- KANK2 (KN motif and ankyrin repeat domains 2)
- KCNMB1 (potassium calcium-activated channel subfamily M regulatory beta subunit 1)
- LMOD1 (leiomodin 1)
- LSM11 (LSM11, U7 small nuclear RNA associated)
- MAP3K20 (mitogen-activated protein kinase kinase kinase 20)
- MAPK7 (mitogen-activated protein kinase 7)
- MICAL1 (microtubule associated monooxygenase, calponin and LIM domain containing 1)
- MPRIP (myosin phosphatase Rho interacting protein)
- MSRB3 (methionine sulfoxide reductase B3)
- MYH11 (myosin heavy chain 11)
- MYL9 (myosin light chain 9)
- MYLK (myosin light chain kinase)
- MYOCD (myocardin)
- NDE1 (nudE neurodevelopment protein 1)
- NDEL1 (nudE neurodevelopment protein 1 like 1)
- NEURL1B (neuralized E3 ubiquitin protein ligase 1B)
- NEXN (nexilin F-actin binding protein)
- NIBAN1 (niban apoptosis regulator 1)
- NT5M (5',3'-nucleotidase, mitochondrial)
- NTF3 (neurotrophin 3)
- NTN1 (netrin 1)
- OCM (oncomodulin)
- PCSK7 (proprotein convertase subtilisin/kexin type 7)
- PDLIM3 (PDZ and LIM domain 3)
- PDLIM7 (PDZ and LIM domain 7)
- PLN (phospholamban)
- PLXNA4 (plexin A4)
- POPDC2 (popeye domain cAMP effector 2)
- PPDPFL (pancreatic progenitor cell differentiation and proliferation factor like)
- PPP1R12A (protein phosphatase 1 regulatory subunit 12A)
- PPP1R12B (protein phosphatase 1 regulatory subunit 12B)
- PPP1R14A (protein phosphatase 1 regulatory inhibitor subunit 14A)
- PRUNE2 (prune homolog 2 with BCH domain)
- PTGES3L (prostaglandin E synthase 3 like)
- RAB23 (RAB23, member RAS oncogene family)
- RAB9B (RAB9B, member RAS oncogene family)
- RAP1A (RAP1A, member of RAS oncogene family)
- RASL12 (RAS like family 12)
- RASSF3 (Ras association domain family member 3)
- RPE65 (retinoid isomerohydrolase RPE65)
- RYR2 (ryanodine receptor 2)
- SCO1 (synthesis of cytochrome C oxidase 1)
- SEL1L2 (SEL1L2 adaptor subunit of SYVN1 ubiquitin ligase)
- SGCA (sarcoglycan alpha)
- SLMAP (sarcolemma associated protein)
- SMTN (smoothelin)
- SPEG (striated muscle enriched protein kinase)
- TAGLN (transgelin)
- TGFB1I1 (transforming growth factor beta 1 induced transcript 1)
- TMEM47 (transmembrane protein 47)
- TOP3A (DNA topoisomerase III alpha)
- TPM1 (tropomyosin 1)
- TPM2 (tropomyosin 2)
- TRPC4 (transient receptor potential cation channel subfamily C member 4)
- TSPAN2 (tetraspanin 2)
- TTLL7 (tubulin tyrosine ligase like 7)
- ULK2 (unc-51 like autophagy activating kinase 2)
- ZNF18 (zinc finger protein 18)
- ZNF367 (zinc finger protein 367)
